GO0008134 transcription factor binding
Mus musculus, miEAA, miRWalk GO mature

microRNAs (103):
- mmu-miR-375-3p
- mmu-miR-26a-5p
- mmu-miR-16-5p
- mmu-miR-451a
- mmu-miR-15a-5p
- mmu-miR-9-5p
- mmu-miR-140-5p
- mmu-miR-196a-5p
- mmu-miR-135a-5p
- mmu-miR-223-3p
- mmu-miR-1a-3p
- mmu-miR-297a-5p
- mmu-miR-34a-5p
- mmu-miR-503-5p
- mmu-miR-122-5p
- mmu-miR-199a-3p
- mmu-miR-758-3p
- mmu-miR-497a-5p
- mmu-miR-30c-5p
- mmu-miR-210-3p
- mmu-miR-22-3p
- mmu-miR-96-5p
- mmu-miR-218-5p
- mmu-miR-128-3p
- mmu-miR-132-3p
- mmu-miR-126a-3p
- mmu-miR-696
- mmu-miR-324-3p
- mmu-miR-195a-5p
- mmu-miR-25-3p
- mmu-miR-133a-3p
- mmu-miR-219a-5p
- mmu-miR-18a-5p
- mmu-let-7c-5p
- mmu-miR-19b-3p
- mmu-miR-130a-3p
- mmu-miR-101a-3p
- mmu-miR-26b-5p
- mmu-miR-31-5p
- mmu-miR-29b-3p
- mmu-miR-7578
- mmu-miR-27b-3p
- mmu-mir-10a
- mmu-miR-216a-5p
- mmu-miR-335-5p
- mmu-miR-301b-3p
- mmu-miR-30e-5p
- mmu-miR-23b-3p
- mmu-miR-200c-3p
- mmu-miR-141-3p
- mmu-miR-363-3p
- mmu-miR-486a-5p
- mmu-miR-206-3p
- mmu-miR-93-5p
- mmu-miR-181a-1-3p
- mmu-mir-132
- mmu-miR-541-5p
- mmu-miR-340-5p
- mmu-miR-149-5p
- mmu-miR-470-5p
- mmu-miR-145a-5p
- mmu-miR-106b-5p
- mmu-miR-23a-3p
- mmu-miR-217-5p
- mmu-miR-139-5p
- mmu-miR-433-3p
- mmu-miR-142a-3p
- mmu-let-7b-5p
- mmu-miR-211-5p
- mmu-miR-338-3p
- mmu-miR-190a-5p
- mmu-miR-106a-5p
- mmu-miR-148a-3p
- mmu-miR-471-5p
- mmu-miR-27a-3p
- mmu-miR-204-5p
- mmu-miR-10a-5p
- mmu-miR-34c-5p
- mmu-miR-124-3p
- mmu-mir-137
- mmu-miR-24-3p
- mmu-miR-134-5p
- mmu-miR-103-3p
- mmu-miR-425-5p
- mmu-miR-126a-5p
- mmu-miR-7b-5p
- mmu-miR-181a-5p
- mmu-miR-17-5p
- mmu-miR-200b-3p
- mmu-miR-136-5p
- mmu-miR-200a-3p
- mmu-miR-146a-5p
- mmu-miR-20a-5p
- mmu-miR-2861
- mmu-miR-455-3p
- mmu-miR-34b-5p
- mmu-miR-494-3p
- mmu-miR-155-5p
- mmu-miR-205-5p
- mmu-miR-709
- mmu-miR-449a-5p
- mmu-miR-362-5p
- mmu-miR-429-3p
